Chloropyramine H1-Antihistamine Action
Homo sapiens, PathWhiz, Enrichment Map gene sets

Identifier: PW058510

Genes (8):
GNAQ, GNB1, GNG2, HRH1, ITPR1, NFKB1, PLCB1, PRKCB
